Gloydius halys: curated Gene Ontology annotations
Source: UniProt-GOA
Evidence codes: EXP inferred from experiment; IDA direct assay; ISS sequence or structural similarity

extracellular region (cellular component, GO:0005576)
- I4CHP3 (Thrombin-like enzyme AhV_TL-I): located in, EXP PMID:23052203
- N0A5N4 (Thrombin-like enzyme agkihpin-2): located in, IDA PMID:27666486
- Q6STF1 (L-amino-acid oxidase): located in, EXP PMID:15103157
- N0AAE6 (Thrombin-like enzyme agkihpin-1): located in, ISS
- P14418 (Acidic phospholipase A2): located in, EXP PMID:3617077

extraorganismal space (cellular component, GO:0043245)
- N0A5N4: located in, IDA PMID:27666486
- N0AAE6: located in, ISS

venom-mediated platelet aggregation (biological process, GO:0044478)
- N0A5N4: involved in, IDA PMID:27666486

venom-mediated suppression of blood coagulation (biological process, GO:0044470)
- N0A5N4: involved in, IDA PMID:28579355

L-amino-acid oxidase activity (molecular function, GO:0001716)
- Q6STF1: enables, EXP PMID:15103157

serine-type peptidase activity (molecular function, GO:0008236)
- N0A5N4: enables, IDA PMID:27666486; enables, IDA PMID:28579355
- N0AAE6: enables, ISS

toxin activity (molecular function, GO:0090729)
- N0A5N4: enables, IDA PMID:27666486; enables, IDA PMID:28579355
- N0AAE6: enables, ISS
